Organism: Homo sapiens
Source: Harmonizome
Chemical ligand-receptor interactions curated by experts

TBXA2R (ONO-3708)
KCNN4 (TRAM-34; An organochlorine compound that has formula C22H17ClN2. (Chemical Entities of Biological Interest Ontology, CHEBI_34990))
ACHE, BCHE (tacrine)
CYP19A1 (letrozole; A triazole that has formula C17H11N5. (Chemical Entities of Biological Interest Ontology, CHEBI_6413))
IMPDH1, IMPDH2 (mycophenolic acid)
CHRM1, CHRM2, CHRM4 (staurosporine; An indolocarbazole alkaloid that has formula C28H26N4O3. (Chemical Entities of Biological Interest Ontology, CHEBI_15738))
GRIA1, GRIA2, GRIA3, GRIA4 (S18986)
GRM1 (DM-PPP)
ADORA1, ADORA2A (MRS1066)
ADRB1 (acebutolol; An ether that is the 2-acetyl-4-(butanoylamino)phenyl ether of the primary hydroxy group of 3-(propan-2-ylamino)propane-1,2-diol. (Chemical Entities of Biological Interest Ontology, CHEBI_2379))
CHRM1, CHRM2, CHRM3, CHRM4, CHRM5 (carbachol; An ammonium salt that has formula C6H15N2O2.Cl. (Chemical Entities of Biological Interest Ontology, CHEBI_3385))
CHRM1, CHRM2, CHRM3, CHRM4 (arecoline; A tetrahydropyridine that is 1,2,5,6-tetrahydropyridine with a methyl group at position 1, and a methoxycarbonyl group at position 3. An alkaloid found in the areca nut, it acts as an agonist of muscarinic acetylcholine. (Chemical Entities of Biological Interest Ontology, CHEBI_2814))
PTGFR (tafluprost)
SSTR2 (Ga-NODAGA-LM3)
HRH3 (MK-0249)
GNRHR (buserelin)
TBXA2R (SQ-29548)
HTR1A, HTR1B, HTR1D, HTR1E, HTR1F (eletriptan)
CHRM2 (tolterodine; A tertiary amine that has formula C22H31NO. (Chemical Entities of Biological Interest Ontology, CHEBI_9622))
HTR2A, HTR2B, HTR2C, HTR7 ((+)-LSD)
PKD2L1 (HCl)
HTR2A, HTR2B, HTR2C (volinanserin)
SSTR3 (NVP ACQ090)
CA1, CA12, CA13, CA14, CA4, CA7 (acetazolamide; A thiadiazole that has formula C4H6N4O3S2. (Chemical Entities of Biological Interest Ontology, CHEBI_27690))
APLNR (cyclo apelin-12 (1-12))
TRPA1 (methyl salicylate; A benzoate ester that is the methyl ester of salicylic acid. (Chemical Entities of Biological Interest Ontology, CHEBI_31832))
NR1I2, NR3C1, NR3C2 (dexamethasone; A fluorinated steroid that is 9-fluoropregna-1,4-diene substituted by hydroxy groups at positions 11, 17 and 21, a methyl group at position 16 and oxo groups at positions 3 and 20. It is a synthetic member of the class of glucocorticoids. (Chemical Entities of Biological Interest Ontology, CHEBI_41879))
F10 (rivaroxaban)
NR1I2, TRPC6 (hyperforin; A sesquarterpenoid that has formula C35H52O4. (Chemical Entities of Biological Interest Ontology, CHEBI_5834))
ESR1, ESR2, ESRRA, ESRRB, ESRRG (diethylstilbestrol)

Collection: Guide to Pharmacology Chemical Ligands of Receptors
